# GATAd

Organism: Drosophila melanogaster
Source: TFLink, small- and large-scale evidence

Targets (7):
- CHMP2B (Charged multivesicular body protein 2b)
- eIF2Bbeta (eukaryotic translation initiation factor 2B subunit beta)
- Lon (Lon protease)
- mRpL23 (mitochondrial ribosomal protein L23)
- PIG-F (Phosphatidylinositol glycan anchor biosynthesis class F)
- Tcs5 (Threonyl-carbamoyl synthesis 5)
- Ugalt (UDP-galactose transporter)
